EIF2AK4 (eukaryotic translation initiation factor 2 alpha kinase 4)
Homo sapiens, KEA3, PhosphoSitePlus 2021 library

Content: substrates from PhosphoSitePlus

Substrates (1):
- MARS1 (methionyl-tRNA synthetase 1)
